Gene list: Disease due to Parvoviridae
Species: Homo sapiens
Database: Enrichr library DisGeNET
Set type: genes associated with a disease
Resource: https://www.disgenet.org

Genes (41):
LZTR1, MAPK14, SAT1, SMN1, TGFB1, COPB2, PLA2G1B, PDIK1L, H2AX, RNF19A, IVNS1ABP, LGALS3, CRK, CCL2, TP53, NR1I2, POLDIP2, SMAD4, IL2, TLR9, GOLPH3, HLA-DRB1, PCNA, MCM3, RIMS2,
IFNG, RAF1, COX8A, RNASE3, MAPK1, PLB1, GRAP2, CCNB1, PRH1, PTPN11, PRH2, AIMP2, PML, CCL7, AHSA1, YWHAZ
